# bile acid binding

Organism: Bos taurus
Source: Gene Ontology annotations
Aspect: molecular function
Evidence codes: IBA biological aspect of ancestor; IEA electronic annotation; ISS sequence or structural similarity

Binding to a bile acid, a steroid carboxylic acids occurring in bile.

Genes annotated directly (3):
- NAPEPLD (N-acyl phosphatidylethanolamine phospholipase D): enables, IEA
- NR1H4 (nuclear receptor subfamily 1 group H member 4): enables, IEA; IBA
- PLA2G1B (phospholipase A2 group IB): enables, ISS

Genes annotated directly: enables, IBA (4):
- 20ALPHA-HSD (placental and ovary 20alpha hydroxysteroid dehydrogenase protein)
- AKR1C4 (aldo-keto reductase family 1, member C4 (chlordecone reductase; 3-alpha hydroxysteroid dehydrogenase, type I; dihydrodiol dehydrogenase 4))
- LOC132342107 (dihydrodiol dehydrogenase 3-like)
- LOC506594 (prostaglandin F synthase 1-like)

Further genes annotated to more specific terms (1):
- TULP3 (TUB like protein 3)

Identifier: GO:0032052
Parent terms: is a monocarboxylic acid binding
Child terms with annotated genes: lithocholic acid binding (1); chenodeoxycholic acid binding (1)
